Organism: Arabidopsis thaliana
Source: AGRIS AtRegNet (part 1 of 2)

DAP-seq targets, PMID 27203113 (4462):
3BETAHSD/D2, 4CL5, 5PTASE13, A/N-InvB, A/N-InvC, AAC2, AACT1, AAO3, AAP1, AAP4, AAP5, AAP6, AAT, AAT1, ABA4, ABCA7, ABCB1, ABCB11, ABCB12, ABCB17, ABCC11, ABCG1, ABCG12, ABCG16, ABCG21,
ABCG25, ABCG28, ABCG29, ABCG34, ABCG42, ABCI12, ABCI17, ABI1, ABI3, ABI4, ABIL1, ABR1, ACA1, ACA10, ACA11, ACA2, ACBP5, ACD5, ACD6, ACDO1, ACI1, ACL5, ACLA-1, ACLA-2, ACO2,
ACR11, ACS, ACS1, ACS11, ACS2, ACS5, ACS6, ACS8, ACS9, ACT11, ACT8, ACX1, ACX4, ACYB-2, ADC1, ADF5, ADNT1, ADS2, ADT4, AFP3, AG, AGC2-1, AGD13, AGD8, AGD9,
AGL104, AGL15, AGL16, AGL31, AGL44, AGL57, AGL64, AGL66, AGL79, AGL91, AGL95, AGL97, AGO1, AGO4, AGO6, AGO7, AGO9, AGP11, AGP16, AGP18, AGP2, AGP20, AGP5, AGP6, AHBP-1B,
AHP5, AIL6, AIR12, AIR3, AIR9, AKN2, AL3, AL4, AL7, ALD1, ALDH6B2, ALF5, ALG10, ALMT12, ALP, alpha-ADR, ALPHA-SNAP2, ALPHA-VPE, AMP1, AMT1;1, AMT1;2, AN, ANAC087, ANT, AOC3,
APD1, APK2A, APRR6, APTX, APX6, APY1, ARA4, ARCK1, ARF11, ARF14, ARF15, ARF2, ARFB1C, ARFD1A, ARGOS, ARIA, ARK2, ARL2, ARP2, ARR11, ARR3, ARR4, ARR6, ASB1, ASE1,
ASG7, ASPG1, ASY3, AT1G01100, AT1G01115, AT1G01130, AT1G01180, AT1G01350, AT1G01453, AT1G01471, AT1G01570, AT1G01660, AT1G01980, AT1G02030, AT1G02260, AT1G02270, AT1G02360, AT1G02380, AT1G02391, AT1G02410, AT1G02490, AT1G02610, AT1G02740, AT1G02990, AT1G03030,
AT1G03210, AT1G03370, AT1G03590, AT1G03660, AT1G03740, AT1G03820, AT1G04030, AT1G04171, AT1G04330, AT1G04360, AT1G04425, AT1G04501, AT1G04645, AT1G04680, AT1G04684, AT1G05085, AT1G05136, AT1G05291, AT1G05370, AT1G05450, AT1G05510, AT1G05540, AT1G05575, AT1G05577, AT1G05650,
AT1G05670, AT1G05675, AT1G05700, AT1G05710, AT1G06000, AT1G06135, AT1G06330, AT1G06550, AT1G06700, AT1G06790, AT1G06840, AT1G06923, AT1G07160, AT1G07170, AT1G07175, AT1G07190, AT1G07280, AT1G07476, AT1G07485, AT1G07580, AT1G07650, AT1G07728, AT1G08165, AT1G08210, AT1G08350,
AT1G08760, AT1G09160, AT1G09195, AT1G09250, AT1G09370, AT1G09390, AT1G09400, AT1G09620, AT1G09645, AT1G09750, AT1G09880, AT1G09980, AT1G10040, AT1G10050, AT1G10090, AT1G10180, AT1G10190, AT1G10340, AT1G10417, AT1G10455, AT1G10490, AT1G10705, AT1G10720, AT1G10745, AT1G10900,
AT1G11050, AT1G11160, AT1G11200, AT1G11210, AT1G11220, AT1G11300, AT1G11320, AT1G11370, AT1G11440, AT1G11500, AT1G11540, AT1G11572, AT1G11670, AT1G11730, AT1G11740, AT1G11925, AT1G12010, AT1G12030, AT1G12070, AT1G12130, AT1G12180, AT1G12190, AT1G12380, AT1G12423, AT1G12760,
AT1G12890, AT1G13000, AT1G13240, AT1G13310, AT1G13370, AT1G13380, AT1G13485, AT1G13520, AT1G13550, AT1G13607, AT1G13609, AT1G13670, AT1G13680, AT1G13750, AT1G13820, AT1G14170, AT1G14180, AT1G14330, AT1G14340, AT1G14455, AT1G14570, AT1G14580, AT1G14600, AT1G14710, AT1G14730,
AT1G15060, AT1G15190, AT1G15400, AT1G15405, AT1G15450, AT1G15530, AT1G15670, AT1G15800, AT1G15830, AT1G15885, AT1G16170, AT1G16225, AT1G16260, AT1G16640, AT1G16660, AT1G16670, AT1G17010, AT1G17147, AT1G17160, AT1G17330, AT1G17500, AT1G17640, AT1G17860, AT1G17930, AT1G18382,
AT1G18390, AT1G18485, AT1G19240, AT1G19380, AT1G19860, AT1G19968, AT1G20380, AT1G20480, AT1G20490, AT1G21150, AT1G21300, AT1G21330, AT1G21520, AT1G21550, AT1G21730, AT1G21738, AT1G21920, AT1G21930, AT1G21940, AT1G22040, AT1G22060, AT1G22330, AT1G22440, AT1G22540, AT1G22550,
AT1G22570, AT1G22580, AT1G22651, AT1G22767, AT1G22800, AT1G22810, AT1G22860, AT1G22890, AT1G23000, AT1G23037, AT1G23100, AT1G23170, AT1G23201, AT1G23230, AT1G23330, AT1G23350, AT1G23510, AT1G23710, AT1G23830, AT1G23840, AT1G24062, AT1G24068, AT1G24148, AT1G24320, AT1G24440,
AT1G24530, AT1G25460, AT1G25570, AT1G26100, AT1G26270, AT1G26380, AT1G26410, AT1G26420, AT1G26470, AT1G26610, AT1G26620, AT1G26680, AT1G26690, AT1G26773, AT1G26850, AT1G26930, AT1G26940, AT1G27020, AT1G27100, AT1G27120, AT1G27170, AT1G27695, AT1G27890, AT1G27921, AT1G28190,
AT1G28250, AT1G28280, AT1G28307, AT1G28390, AT1G28400, AT1G28640, AT1G28680, AT1G28740, AT1G28830, AT1G28840, AT1G28930, AT1G28990, AT1G29060, AT1G29320, AT1G29360, AT1G29465, AT1G29670, AT1G29850, AT1G30020, AT1G30060, AT1G30320, AT1G30340, AT1G30350, AT1G30540, AT1G30550,
AT1G30640, AT1G30660, AT1G30700, AT1G30720, AT1G30730, AT1G30755, AT1G30757, AT1G30780, AT1G31050, AT1G31175, AT1G31220, AT1G31274, AT1G31310, AT1G31355, AT1G31540, AT1G31850, AT1G32120, AT1G32280, AT1G32460, AT1G32780, AT1G32928, AT1G32930, AT1G33130, AT1G33440, AT1G33475,
AT1G33550, AT1G33590, AT1G33600, AT1G33607, AT1G33610, AT1G33740, AT1G33817, AT1G33840, AT1G33880, AT1G33930, AT1G34044, AT1G34300, AT1G34320, AT1G34470, AT1G34690, AT1G34750, AT1G35115, AT1G35300, AT1G35340, AT1G35430, AT1G35537, AT1G35570, AT1G35660, AT1G35780, AT1G35830,
AT1G35840, AT1G35980, AT1G36060, AT1G36070, AT1G36350, AT1G36445, AT1G36622, AT1G36650, AT1G36940, AT1G36970, AT1G37036, AT1G41840, AT1G42350, AT1G42420, AT1G43030, AT1G43280, AT1G43675, AT1G43810, AT1G43835, AT1G43895, AT1G43940, AT1G43980, AT1G44020, AT1G44045, AT1G44050,
AT1G44760, AT1G44790, AT1G45140, AT1G45207, AT1G45229, AT1G45231, AT1G45238, AT1G45242, AT1G45760, AT1G45832, AT1G46192, AT1G46552, AT1G47400, AT1G47480, AT1G47655, AT1G47860, AT1G47950, AT1G48010, AT1G48120, AT1G48490, AT1G48625, AT1G48640, AT1G48780, AT1G48980, AT1G49000,
AT1G49030, AT1G49032, AT1G49050, AT1G49560, AT1G49790, AT1G49800, AT1G49900, AT1G50100, AT1G50180, AT1G50380, AT1G50450, AT1G50660, AT1G50732, AT1G50770, AT1G51200, AT1G51270, AT1G51300, AT1G51310, AT1G51620, AT1G51645, AT1G51790, AT1G51805, AT1G51823, AT1G51850, AT1G51860,
AT1G51900, AT1G51920, AT1G51930, AT1G51970, AT1G52050, AT1G52060, AT1G52070, AT1G52110, AT1G52180, AT1G52200, AT1G52810, AT1G52900, AT1G52930, AT1G52950, AT1G53110, AT1G53163, AT1G53330, AT1G53350, AT1G53380, AT1G53430, AT1G53610, AT1G53625, AT1G53635, AT1G53660, AT1G54010,
AT1G54445, AT1G54450, AT1G54700, AT1G54820, AT1G54890, AT1G55221, AT1G55270, AT1G55450, AT1G55460, AT1G55535, AT1G55590, AT1G55690, AT1G55700, AT1G55770, AT1G55830, AT1G55980, AT1G56020, AT1G56140, AT1G56415, AT1G56460, AT1G56480, AT1G56500, AT1G56540, AT1G56700, AT1G57650,
AT1G57670, AT1G57690, AT1G57700, AT1G57906, AT1G58007, AT1G58037, AT1G58130, AT1G58225, AT1G58590, AT1G59550, AT1G59660, AT1G59710, AT1G59725, AT1G59740, AT1G59835, AT1G59865, AT1G59910, AT1G60380, AT1G60420, AT1G60783, AT1G60830, AT1G60890, AT1G60970, AT1G61100, AT1G61360,
AT1G61400, AT1G61420, AT1G61460, AT1G61470, AT1G61475, AT1G61480, AT1G61490, AT1G61610, AT1G61620, AT1G61660, AT1G61730, AT1G61750, AT1G61900, AT1G62090, AT1G62270, AT1G62301, AT1G62310, AT1G62370, AT1G62421, AT1G62870, AT1G63205, AT1G63220, AT1G63470, AT1G63480, AT1G63530,
AT1G63580, AT1G63660, AT1G63740, AT1G63750, AT1G63830, AT1G63835, AT1G64330, AT1G64385, AT1G64405, AT1G64625, AT1G64680, AT1G64830, AT1G64910, AT1G65070, AT1G65080, AT1G65130, AT1G65481, AT1G65483, AT1G65485, AT1G65486, AT1G65490, AT1G65500, AT1G65690, AT1G65720, AT1G65850,
AT1G66180, AT1G66210, AT1G66245, AT1G66450, AT1G66480, AT1G66553, AT1G66710, AT1G66780, AT1G66790, AT1G66855, AT1G66910, AT1G66920, AT1G66930, AT1G67060, AT1G67130, AT1G67270, AT1G67310, AT1G67328, AT1G67410, AT1G67480, AT1G67510, AT1G67620, AT1G67880, AT1G67920, AT1G68110,
AT1G68220, AT1G68330, AT1G68340, AT1G68360, AT1G68440, AT1G68470, AT1G68680, AT1G68735, AT1G68920, AT1G68940, AT1G69030, AT1G69050, AT1G69150, AT1G69160, AT1G69250, AT1G69526, AT1G69660, AT1G69790, AT1G69890, AT1G69980, AT1G70160, AT1G70185, AT1G70200, AT1G70420, AT1G70430,
AT1G70550, AT1G70590, AT1G70740, AT1G70770, AT1G70810, AT1G70990, AT1G71090, AT1G71170, AT1G71691, AT1G71730, AT1G71870, AT1G72060, AT1G72120, AT1G72125, AT1G72190, AT1G72530, AT1G72700, AT1G72870, AT1G72880, AT1G72890, AT1G73160, AT1G73325, AT1G73350, AT1G73440, AT1G73740,
AT1G73850, AT1G73875, AT1G74120, AT1G74300, AT1G74350, AT1G74360, AT1G74440, AT1G74450, AT1G74610, AT1G74640, AT1G74680, AT1G74750, AT1G74780, AT1G74790, AT1G74870, AT1G74910, AT1G74990, AT1G75163, AT1G75590, AT1G75710, AT1G75810, AT1G75900, AT1G75970, AT1G76070, AT1G76120,
AT1G76185, AT1G76360, AT1G76440, AT1G76520, AT1G76530, AT1G76580, AT1G76600, AT1G76610, AT1G76640, AT1G76660, AT1G76780, AT1G76800, AT1G76970, AT1G76994, AT1G77131, AT1G77200, AT1G77270, AT1G77280, AT1G77290, AT1G77520, AT1G77525, AT1G77550, AT1G77580, AT1G77655, AT1G77750,
AT1G77765, AT1G77790, AT1G77890, AT1G77992, AT1G78060, AT1G78170, AT1G78190, AT1G78250, AT1G78310, AT1G78330, AT1G78400, AT1G78460, AT1G78530, AT1G78780, AT1G78830, AT1G78840, AT1G78850, AT1G78860, AT1G78865, AT1G78922, AT1G78995, AT1G79130, AT1G79245, AT1G79570, AT1G79740,
AT1G79870, AT1G79950, AT1G80030, AT1G80400, AT1G80450, AT1G80831, AT2G01010, AT2G01023, AT2G01130, AT2G01510, AT2G01560, AT2G01920, AT2G02060, AT2G02205, AT2G02210, AT2G02440, AT2G02515, AT2G02730, AT2G02770, AT2G02795, AT2G02960, AT2G03020, AT2G03100, AT2G03250, AT2G03470,
AT2G03500, AT2G03510, AT2G03580, AT2G03810, AT2G03821, AT2G03900, AT2G03955, AT2G03972, AT2G04046, AT2G04100, AT2G04115, AT2G04210, AT2G04220, AT2G04500, AT2G04740, AT2G04860, AT2G04910, AT2G05000, AT2G05133, AT2G05190, AT2G05260, AT2G05280, AT2G05540, AT2G05760, AT2G05786,
AT2G05803, AT2G05910, AT2G06025, AT2G06090, AT2G06760, AT2G06822, AT2G06922, AT2G07180, AT2G07190, AT2G07280, AT2G07400, AT2G07600, AT2G07703, AT2G07720, AT2G07811, AT2G08986, AT2G09992, AT2G10040, AT2G10330, AT2G10870, AT2G11135, AT2G11150, AT2G11170, AT2G11210, AT2G11610,
AT2G11851, AT2G11910, AT2G12500, AT2G12640, AT2G12680, AT2G13125, AT2G13146, AT2G13170, AT2G13190, AT2G13274, AT2G13469, AT2G13665, AT2G13760, AT2G13851, AT2G13910, AT2G13940, AT2G13975, AT2G14090, AT2G14570, AT2G14590, AT2G14635, AT2G14760, AT2G14830, AT2G14870, AT2G14878,
AT2G14880, AT2G15170, AT2G15220, AT2G15610, AT2G15690, AT2G15750, AT2G15780, AT2G15815, AT2G15830, AT2G15840, AT2G16210, AT2G16410, AT2G16530, AT2G16535, AT2G16660, AT2G16760, AT2G16905, AT2G16930, AT2G17000, AT2G17340, AT2G17525, AT2G17723, AT2G17740, AT2G17760, AT2G18010,
AT2G18115, AT2G18162, AT2G18310, AT2G18480, AT2G18560, AT2G18770, AT2G19160, AT2G19220, AT2G19460, AT2G19730, AT2G19796, AT2G19806, AT2G20100, AT2G20110, AT2G20298, AT2G20350, AT2G20400, AT2G20463, AT2G20835, AT2G21010, AT2G21020, AT2G21230, AT2G21850, AT2G21905, AT2G21930,
AT2G22220, AT2G22420, AT2G22482, AT2G22510, AT2G22530, AT2G22620, AT2G22805, AT2G23200, AT2G23270, AT2G23321, AT2G23330, AT2G23360, AT2G23450, AT2G23520, AT2G23530, AT2G23710, AT2G23820, AT2G23950, AT2G23970, AT2G24030, AT2G24130, AT2G24160, AT2G24165, AT2G24170, AT2G24600,
AT2G24620, AT2G24693, AT2G24735, AT2G24750, AT2G24880, AT2G25070, AT2G25280, AT2G25305, AT2G25355, AT2G25409, AT2G25410, AT2G25420, AT2G25430, AT2G25450, AT2G25460, AT2G25720, AT2G25760, AT2G26130, AT2G26240, AT2G26270, AT2G26380, AT2G26970, AT2G27160, AT2G27310, AT2G27315,
AT2G27320, AT2G27590, AT2G27630, AT2G27650, AT2G27936, AT2G28060, AT2G28440, AT2G28510, AT2G28540, AT2G28690, AT2G28710, AT2G28755, AT2G28810, AT2G28920, AT2G28940, AT2G28990, AT2G29010, AT2G29065, AT2G29340, AT2G29360, AT2G29790, AT2G29995, AT2G30000, AT2G30150, AT2G30220,
AT2G30380, AT2G30600, AT2G30660, AT2G30766, AT2G30780, AT2G30985, AT2G31018, AT2G31240, AT2G31345, AT2G31425, AT2G31730, AT2G31800, AT2G31810, AT2G31820, AT2G31990, AT2G32220, AT2G32295, AT2G32320, AT2G32340, AT2G32470, AT2G32520, AT2G32580, AT2G32870, AT2G33140, AT2G33170,
AT2G33205, AT2G33255, AT2G33350, AT2G33390, AT2G33509, AT2G33710, AT2G33760, AT2G33780, AT2G33793, AT2G33847, AT2G33855, AT2G33890, AT2G33930, AT2G33950, AT2G34330, AT2G34350, AT2G34740, AT2G34990, AT2G35030, AT2G35120, AT2G35208, AT2G35250, AT2G35360, AT2G35410, AT2G35640,
AT2G35859, AT2G35910, AT2G36040, AT2G36180, AT2G36210, AT2G36220, AT2G36255, AT2G36330, AT2G36410, AT2G36440, AT2G36632, AT2G36680, AT2G36690, AT2G36854, AT2G36860, AT2G37220, AT2G37290, AT2G37435, AT2G37440, AT2G37540, AT2G37670, AT2G37700, AT2G37730, AT2G37800, AT2G37820,
AT2G37880, AT2G37975, AT2G38010, AT2G38160, AT2G38255, AT2G38465, AT2G38550, AT2G38680, AT2G38870, AT2G38920, AT2G38970, AT2G39040, AT2G39160, AT2G39210, AT2G39270, AT2G39400, AT2G39410, AT2G39420, AT2G39518, AT2G39530, AT2G39540, AT2G39580, AT2G39640, AT2G39920, AT2G39950,
AT2G39960, AT2G39980, AT2G40020, AT2G40113, AT2G40200, AT2G40205, AT2G40230, AT2G40250, AT2G40745, AT2G40765, AT2G40820, AT2G40910, AT2G40920, AT2G40955, AT2G40995, AT2G41000, AT2G41050, AT2G41178, AT2G41342, AT2G41380, AT2G41550, AT2G41640, AT2G41760, AT2G41780, AT2G41790,
AT2G41810, AT2G41920, AT2G42020, AT2G42060, AT2G42110, AT2G42320, AT2G42460, AT2G42480, AT2G42770, AT2G43150, AT2G43210, AT2G43320, AT2G43590, AT2G43610, AT2G43620, AT2G43690, AT2G43890, AT2G44040, AT2G44220, AT2G44290, AT2G44340, AT2G44360, AT2G44500, AT2G44770, AT2G44820,
AT2G45220, AT2G45290, AT2G45530, AT2G45610, AT2G45630, AT2G45750, AT2G45850, AT2G46150, AT2G46494, AT2G46535, AT2G46550, AT2G46662, AT2G46690, AT2G46735, AT2G46915, AT2G46940, AT2G47120, AT2G47250, AT2G47370, AT2G47550, AT2G47630, AT2G47640, AT2G47680, AT2G47720, AT2G47740,
AT2G47820, AT3G01175, AT3G01230, AT3G01323, AT3G01328, AT3G01331, AT3G01345, AT3G01380, AT3G01472, AT3G01490, AT3G01513, AT3G01830, AT3G01930, AT3G01960, AT3G02100, AT3G02250, AT3G02430, AT3G02590, AT3G02610, AT3G02630, AT3G02840, AT3G02890, AT3G03240, AT3G03405, AT3G03590,
AT3G03610, AT3G03670, AT3G03680, AT3G03700, AT3G03828, AT3G03845, AT3G03852, AT3G03855, AT3G03930, AT3G03990, AT3G04000, AT3G04140, AT3G04220, AT3G04360, AT3G04700, AT3G04721, AT3G04750, AT3G04854, AT3G04990, AT3G05050, AT3G05220, AT3G05340, AT3G05390, AT3G05440, AT3G05460,
AT3G05545, AT3G05640, AT3G05810, AT3G06130, AT3G06180, AT3G06620, AT3G07030, AT3G07200, AT3G07230, AT3G07260, AT3G07273, AT3G07274, AT3G07340, AT3G07380, AT3G07450, AT3G07500, AT3G07510, AT3G07540, AT3G07550, AT3G07570, AT3G07600, AT3G09000, AT3G09010, AT3G09020, AT3G09030,
AT3G09050, AT3G09060, AT3G09110, AT3G09385, AT3G09735, AT3G09830, AT3G09960, AT3G10116, AT3G10185, AT3G10195, AT3G10250, AT3G10260, AT3G10300, AT3G10430, AT3G10720, AT3G11300, AT3G11310, AT3G11402, AT3G11420, AT3G11490, AT3G11560, AT3G11590, AT3G11640, AT3G11810, AT3G11960,
AT3G12030, AT3G12040, AT3G12100, AT3G12150, AT3G12390, AT3G12410, AT3G12900, AT3G12910, AT3G12915, AT3G12950, AT3G12955, AT3G13000, AT3G13030, AT3G13070, AT3G13228, AT3G13310, AT3G13403, AT3G13500, AT3G13525, AT3G13560, AT3G13590, AT3G13594, AT3G13610, AT3G13662, AT3G13800,
AT3G13820, AT3G13880, AT3G13882, AT3G13898, AT3G13930, AT3G13950, AT3G14025, AT3G14100, AT3G14380, AT3G14395, AT3G14740, AT3G14840, AT3G14910, AT3G15240, AT3G15250, AT3G15310, AT3G15357, AT3G15420, AT3G15518, AT3G15548, AT3G15600, AT3G15650, AT3G15710, AT3G15760, AT3G15810,
AT3G16060, AT3G16175, AT3G16280, AT3G16300, AT3G16510, AT3G16565, AT3G16940, AT3G17090, AT3G17110, AT3G17120, AT3G17140, AT3G17150, AT3G17225, AT3G17230, AT3G17365, AT3G17400, AT3G17410, AT3G17740, AT3G17780, AT3G17850, AT3G17920, AT3G18250, AT3G18450, AT3G18620, AT3G18640,
AT3G18773, AT3G18790, AT3G18840, AT3G18930, AT3G18940, AT3G19010, AT3G19025, AT3G19055, AT3G19250, AT3G19360, AT3G19400, AT3G19430, AT3G19610, AT3G19660, AT3G19800, AT3G19940, AT3G20160, AT3G20260, AT3G20270, AT3G20340, AT3G20360, AT3G20380, AT3G20610, AT3G20760, AT3G20920,
AT3G20975, AT3G20980, AT3G21040, AT3G21080, AT3G21300, AT3G21351, AT3G21540, AT3G21620, AT3G21650, AT3G21770, AT3G21781, AT3G21810, AT3G21965, AT3G22030, AT3G22060, AT3G22072, AT3G22100, AT3G22160, AT3G22250, AT3G22350, AT3G22410, AT3G22415, AT3G22430, AT3G22510, AT3G22750,
AT3G22920, AT3G23040, AT3G23080, AT3G23160, AT3G23320, AT3G23530, AT3G23600, AT3G23840, AT3G24065, AT3G24180, AT3G24190, AT3G24332, AT3G24420, AT3G24460, AT3G24510, AT3G24530, AT3G24570, AT3G24610, AT3G24780, AT3G25099, AT3G25240, AT3G25400, AT3G25600, AT3G25610, AT3G25680,
AT3G25720, AT3G25790, AT3G25840, AT3G25990, AT3G26610, AT3G26720, AT3G26742, AT3G26747, AT3G26770, AT3G26910, AT3G26934, AT3G26950, AT3G27090, AT3G27150, AT3G27200, AT3G27360, AT3G27390, AT3G27400, AT3G27416, AT3G27420, AT3G27845, AT3G27997, AT3G28430, AT3G28480, AT3G28510,
AT3G28580, AT3G28850, AT3G28918, AT3G28940, AT3G28950, AT3G29000, AT3G29034, AT3G29120, AT3G29140, AT3G29170, AT3G29220, AT3G29240, AT3G29260, AT3G29340, AT3G29680, AT3G29690, AT3G29725, AT3G29773, AT3G29785, AT3G29805, AT3G30187, AT3G30213, AT3G30300, AT3G30335, AT3G30390,
AT3G30650, AT3G30705, AT3G30724, AT3G30733, AT3G31051, AT3G32023, AT3G32040, AT3G32047, AT3G32435, AT3G32917, AT3G32975, AT3G33030, AT3G33055, AT3G33058, AT3G33118, AT3G33130, AT3G33131, AT3G33187, AT3G33555, AT3G41761, AT3G41979, AT3G42100, AT3G42180, AT3G42550, AT3G42792,
AT3G42830, AT3G42916, AT3G42970, AT3G43240, AT3G43522, AT3G43570, AT3G43610, AT3G43715, AT3G43826, AT3G43850, AT3G44150, AT3G44170, AT3G44205, AT3G44610, AT3G44700, AT3G44718, AT3G44757, AT3G44798, AT3G44805, AT3G44840, AT3G44850, AT3G44980, AT3G45180, AT3G45200, AT3G45260,
AT3G45410, AT3G45440, AT3G45670, AT3G45690, AT3G45790, AT3G45935, AT3G46110, AT3G46140, AT3G46190, AT3G46280, AT3G46310, AT3G46350, AT3G46600, AT3G46680, AT3G46690, AT3G46850, AT3G46860, AT3G46930, AT3G46990, AT3G47090, AT3G47110, AT3G47380, AT3G47400, AT3G47490, AT3G47543,
AT3G47590, AT3G47610, AT3G47800, AT3G47830, AT3G47965, AT3G48020, AT3G48180, AT3G48195, AT3G48205, AT3G48208, AT3G48209, AT3G48237, AT3G48420, AT3G48440, AT3G48490, AT3G48570, AT3G48630, AT3G48640, AT3G48650, AT3G48660, AT3G48710, AT3G48760, AT3G48860, AT3G48960, AT3G48980,
AT3G49130, AT3G49200, AT3G49210, AT3G49270, AT3G49305, AT3G49340, AT3G49370, AT3G49400, AT3G49480, AT3G49610, AT3G49810, AT3G49930, AT3G49950, AT3G50010, AT3G50040, AT3G50050, AT3G50120, AT3G50123, AT3G50130, AT3G50160, AT3G50170, AT3G50180, AT3G50200, AT3G50210, AT3G50280,
AT3G50340, AT3G50610, AT3G50620, AT3G50650, AT3G50665, AT3G50764, AT3G50850, AT3G50860, AT3G51330, AT3G51340, AT3G51350, AT3G51360, AT3G51370, AT3G51440, AT3G51450, AT3G51620, AT3G51690, AT3G51890, AT3G51950, AT3G52030, AT3G52105, AT3G52170, AT3G52250, AT3G52330, AT3G52470,
AT3G52480, AT3G52490, AT3G52520, AT3G52535, AT3G52800, AT3G52870, AT3G52920, AT3G53040, AT3G53080, AT3G53100, AT3G53190, AT3G53490, AT3G53600, AT3G53810, AT3G53950, AT3G54100, AT3G54150, AT3G54270, AT3G54520, AT3G54530, AT3G54680, AT3G54740, AT3G54780, AT3G54790, AT3G55050,
AT3G55070, AT3G55160, AT3G55252, AT3G55350, AT3G55410, AT3G55672, AT3G55677, AT3G55780, AT3G55790, AT3G55860, AT3G55940, AT3G56300, AT3G56550, AT3G56610, AT3G56720, AT3G56880, AT3G57100, AT3G57280, AT3G57350, AT3G57400, AT3G57460, AT3G57480, AT3G57630, AT3G57640, AT3G57700,
AT3G57740, AT3G57790, AT3G57958, AT3G58180, AT3G58310, AT3G58420, AT3G58510, AT3G58520, AT3G58530, AT3G58600, AT3G58610, AT3G58720, AT3G58770, AT3G58890, AT3G59052, AT3G59110, AT3G59260, AT3G59300, AT3G59310, AT3G59455, AT3G59570, AT3G59765, AT3G59940, AT3G60090, AT3G60110,
AT3G60200, AT3G60260, AT3G60370, AT3G60420, AT3G60480, AT3G60540, AT3G60940, AT3G61117, AT3G61118, AT3G61160, AT3G61270, AT3G61310, AT3G61560, AT3G61610, AT3G61763, AT3G61770, AT3G61810, AT3G61950, AT3G62080, AT3G62140, AT3G62200, AT3G62220, AT3G62270, AT3G62280, AT3G62422,
AT3G62499, AT3G62570, AT3G62580, AT3G62640, AT3G62650, AT3G62840, AT3G62850, AT3G62990, AT3G63020, AT3G63070, AT3G63095, AT3G63240, AT3G63320, AT3G63380, AT4G00005, AT4G00200, AT4G00356, AT4G00810, AT4G00890, AT4G00905, AT4G00955, AT4G01110, AT4G01170, AT4G01210, AT4G01245,
AT4G01460, AT4G01516, AT4G01610, AT4G01700, AT4G01740, AT4G01780, AT4G01860, AT4G01870, AT4G01890, AT4G01960, AT4G02140, AT4G02250, AT4G02325, AT4G02340, AT4G02370, AT4G02410, AT4G02660, AT4G02940, AT4G03010, AT4G03130, AT4G03380, AT4G03460, AT4G03480, AT4G03565, AT4G03800,
AT4G03920, AT4G03965, AT4G04296, AT4G04320, AT4G04340, AT4G04410, AT4G04480, AT4G04495, AT4G04670, AT4G04730, AT4G04745, AT4G04925, AT4G04960, AT4G04972, AT4G04985, AT4G05018, AT4G05040, AT4G05060, AT4G05170, AT4G05310, AT4G05510, AT4G06474, AT4G06503, AT4G06534, AT4G06571,
AT4G06619, AT4G06632, AT4G06658, AT4G06700, AT4G06750, AT4G07510, AT4G07940, AT4G07944, AT4G08039, AT4G08131, AT4G08230, AT4G08263, AT4G08330, AT4G08340, AT4G08351, AT4G08360, AT4G08370, AT4G08450, AT4G08490, AT4G08640, AT4G08691, AT4G08750, AT4G08780, AT4G08850, AT4G08990,
AT4G09060, AT4G09110, AT4G09120, AT4G09130, AT4G09300, AT4G09420, AT4G09540, AT4G09584, AT4G09625, AT4G09644, AT4G09830, AT4G09870, AT4G09930, AT4G09950, AT4G10170, AT4G10220, AT4G10507, AT4G10510, AT4G10520, AT4G10650, AT4G10730, AT4G10780, AT4G10980, AT4G11000, AT4G11190,
AT4G11200, AT4G11230, AT4G11290, AT4G11300, AT4G11320, AT4G11450, AT4G11521, AT4G11580, AT4G11630, AT4G11790, AT4G11810, AT4G11930, AT4G11940, AT4G11945, AT4G11950, AT4G12010, AT4G12065, AT4G12090, AT4G12423, AT4G12500, AT4G12840, AT4G12870, AT4G13495, AT4G13500, AT4G13505,
AT4G13550, AT4G14240, AT4G14290, AT4G14370, AT4G14390, AT4G14450, AT4G14610, AT4G14780, AT4G14819, AT4G14990, AT4G15050, AT4G15053, AT4G15070, AT4G15150, AT4G15260, AT4G15270, AT4G15563, AT4G15755, AT4G15775, AT4G15960, AT4G16040, AT4G16141, AT4G16146, AT4G16162, AT4G16195

Transcription factor: WRKY33 (AT2G38470)
